# Thyroid hyperplasia

Organism: Homo sapiens
Source: Human Phenotype Ontology gene annotations

Hyperplasia of the thyroid gland.

Genes with this phenotype in their diseases (2):
- TG (thyroglobulin): thyroid dyshormonogenesis 3 (OMIM:274700, 2/2)
- TSHR (thyroid stimulating hormone receptor): familial hyperthyroidism due to mutations in TSH receptor (OMIM:609152, 1/1); Familial gestational hyperthyroidism (ORPHA:99819, very frequent); Familial hyperthyroidism due to mutations in TSH receptor (ORPHA:424, very frequent)

Further genes annotated to more specific terms (3):
- RET (ret proto-oncogene)
- PRKAR1A (protein kinase cAMP-dependent type I regulatory subunit alpha)
- NDUFB11 (NADH:ubiquinone oxidoreductase subunit B11)

Identifier: HP:0008249
Synonyms: Large thyroid
Parent terms: is a Abnormal thyroid morphology
Child terms with annotated genes: Thyroid follicular hyperplasia (1); Thyroid C cell hyperplasia (2)
